Organism: Canis lupus familiaris
Source: Gene Ontology annotations
Aspect: molecular function
Further genes annotated only to more specific terms: 800
Evidence codes: IBA biological aspect of ancestor; IEA electronic annotation

Genes annotated directly (2):
- TFDP2 (transcription factor Dp-2): contributes to, IBA; IEA | enables, IEA
- PBX1 (PBX homeobox 1): contributes to, IEA | enables, IEA

Genes annotated directly: enables, IEA (183):
A0A8I3MGZ1, A0A8I3MSZ9, A0A8I3MUP8, A0A8I3MVY1, A0A8I3NHH2, A0A8I3SAV6, ADNP, ARX, ASCL5, ATF1, ATF2, ATF3, ATF6, BBX, BCOR, CASZ1, CEBPB, CREB3L3, CREB3L4, CREM, CRX, CTCFL, DACH1, DLX1, DMRT1,
DMRT2, E2F7, E4F1, EBF4, EGR1, EHMT2, ELF5, ETS2, ETV3, ETV6, ETV7, FOSL1, FOXC2, FOXF1, FOXK1, GATA1, GATA3, GATA4, GLI1, GLI2, GLI3, GLIS1, GLIS2, GLIS3, HES6,
HES7, HESX1, HIF3A, HINFP, HOXB1, HOXB8, HOXC10, HOXD10, HOXD3, HOXD4, HOXD9, HSF2, IKZF3, IRF1, IRF8, JUNB, KLF15, KLF3, LEF1, LHX6, LHX9, LMX1B, LOC100686484, LOC100688087, LOC102152013,
LOC102154915, LOC119863913, LOC119870872, LOC119881538, LOC476394, LOC611670, MACROH2A1, MACROH2A2, MEF2A, MEF2B, MEF2C, MEF2D, MLXIP, MNT, MTF2, MYOD1, MYOG, NEUROD2, NHLH1, NKX2-1, NKX2-4, NR1D1, NR1H4, NR1I3, NR2C2,
NR3C1, NR4A2, ONECUT3, OTP, PAX9, PBX2, PKNOX2, PLAG1, PLAGL1, POU3F4, POU4F2, PRDM1, PRDM2, RARA, RB1, RBPJL, RELA, RFX5, RFX6, RREB1, RUNX1, RXRB, SATB2, SCRT1, SMAD4,
SMAD5, SNAI1, SNAI2, SNAI3, SP1, SP3, SP5, STAT6, STOX1, STOX2, TBX20, TBX5, TCF4, TFAP2A, TFDP1, TRPS1, VSX2, ZBED4, ZBTB4, ZBTB5, ZFP69B, ZFP92, ZFX, ZIC1, ZIC2,
ZIC3, ZIC4, ZIC5, ZNF114, ZNF140, ZNF175, ZNF184, ZNF205, ZNF214, ZNF239, ZNF268, ZNF274, ZNF283, ZNF304, ZNF311, ZNF333, ZNF354A, ZNF354B, ZNF358, ZNF496, ZNF556, ZNF572, ZNF583, ZNF629, ZNF641,
ZNF667, ZNF770, ZNF783, ZNF785, ZNF793, ZNF8, ZNF853, ZNF865

Genes annotated directly: enables, IBA (49):
- A0A8I3P1W6
- LOC100684878 (zinc finger protein 426)
- LOC100686571 (zinc finger protein 558)
- LOC100856603 (zinc finger protein 2)
- LOC102152102 (zinc finger protein 345-like)
- LOC102157134 (zinc finger protein 420-like)
- LOC111098992 (putative protein ZNF720)
- LOC119876014 (zinc finger protein 383-like)
- LOC119879597 (zinc finger protein 154-like)
- LOC479185 (zinc finger protein 25)
- LOC482280 (zinc finger protein 300-like)
- LOC482454 (zinc finger protein 684)
- LOC484590 (zinc finger protein 181)
- LOC484934 (zinc finger protein 709-like)
- MAZ (MYC associated zinc finger protein)
- PRDM5 (PR/SET domain 5)
- ZBED3 (zinc finger BED-type containing 3)
- ZBTB41 (zinc finger and BTB domain containing 41)
- ZFP3 (ZFP3 zinc finger protein)
- ZFP37 (ZFP37 zinc finger protein)
- ZFP41 (ZFP41 zinc finger protein)
- ZFP90 (ZFP90 zinc finger protein)
- ZNF146 (zinc finger protein 146)
- ZNF169 (zinc finger protein 169)
- ZNF180 (zinc finger protein 180)
- ZNF19 (zinc finger protein 19)
- ZNF197 (zinc finger protein 197)
- ZNF248 (zinc finger protein 248)
- ZNF260 (zinc finger protein 260)
- ZNF35 (zinc finger protein 35)
- ZNF362 (zinc finger protein 362)
- ZNF404 (zinc finger protein 404)
- ZNF436 (zinc finger protein 436)
- ZNF501 (zinc finger protein 501)
- ZNF510 (zinc finger protein 510)
- ZNF529 (zinc finger protein 529)
- ZNF555
- ZNF596 (zinc finger protein 596)
- ZNF597 (zinc finger protein 597)
- ZNF599 (zinc finger protein 599)
- ZNF619 (zinc finger protein 619)
- ZNF660 (zinc finger protein 660)
- ZNF691 (zinc finger protein 691)
- ZNF7 (zinc finger protein 7)
- ZNF70 (zinc finger protein 70)
- ZNF775 (zinc finger protein 775)
- ZNF835 (zinc finger protein 835)
- ZNF875 (zinc finger protein 875)
- ZSCAN2 (zinc finger and SCAN domain containing 2)

Genes annotated directly: enables, IBA; IEA (82):
TFAP2E, LOC100683783, TWIST1, BARX2, ASCL2, ASCL1, PHOX2A, GBX2, TFAP2B, DMBX1, HAND1, CREBRF, ALX3, BARHL2, NPAS1, PHOX2B, A0A8I3N2A5, ASCL4, CDC5L, FERD3L, A0A8I3PI78, SIM1, ATF5, HAND2, LMX1A,
SIM2, CDX4, LOC481034, HIF1A, TFAP2D, CIC, LHX8, LOC119868502, CDX1, HMX2, HOXC8, GBX1, NFX1, XBP1, HMX1, VEZF1, PRDM14, ATF4, NPAS4, ALX1, NFXL1, LHX1, MSX1, ZNF133, TCF15,
OSR2, ALX4, OSR1, TFAP2C, LHX4, HMX3, EPAS1, FIGLA, RBL1, FOXM1, PTF1A, DRGX, LHX5, USF3, TCF23, MSC, ESX1, LHX2, CUX1, CUX2, CDX2, LHX3, TCF21, ZBED2, ZNF517,
MSX2, RBL2, AIRE, AEBP1, NPAS3, ISX, TCF24

Genes annotated directly: enables, IEA; IBA (4):
PURA, PURG, TWIST2, ZNF331

Genes annotated directly: contributes to, IEA (6):
MXD3 E2F3 RFXANK MXI1 E2F6 HOXB9

GO term: RNA polymerase II transcription regulatory region sequence-specific DNA binding
Binding to a specific sequence of DNA that is part of a regulatory region that controls the transcription of a gene or cistron by RNA polymerase II.
Identifier: GO:0000977
Parent terms: is a transcription cis-regulatory region binding
Child terms with annotated genes: RNA polymerase II cis-regulatory region sequence-specific DNA binding (997); RNA polymerase II core promoter sequence-specific DNA binding (11); RNA polymerase II intronic transcription regulatory region sequence-specific DNA binding (3)
